# AGO2 (argonaute RISC catalytic component 2)

Organism: Homo sapiens
Source: LncTarD

Positively regulated targets (5):
- CBL (Cbl proto-oncogene): Spermatogonia, ceRNA(miR-122-5p), apoptosis process(-); PMID 33231565
- TLR4 (toll like receptor 4): Atherosclerosis, ceRNA(miR-21), cell proliferation(+);inflammatory response(+);apoptosis process(-);TLR4/NF-kB signaling pathway(+);PI3K/AKT signaling pathway(+);; PMID 34887360
- PTEN (phosphatase and tensin homolog): Asthma, ceRNA(miR-21), PI3K/AKT signaling pathway(-);chemoresistance(+); PMID 31412983
- PIK3CA (phosphatidylinositol-4,5-bisphosphate 3-kinase catalytic subunit alpha): Atherosclerosis, ceRNA(miR-21), cell proliferation(+);inflammatory response(+);apoptosis process(-);TLR4/NF-kB signaling pathway(+);PI3K/AKT signaling pathway(+); PMID 34887360
- FASLG (Fas ligand): Breast cancer, ceRNA(miR-21-5p), cell migration(+);cell invasion(+); PMID 34889164

Negatively regulated targets (2):
- CTNNB1 (catenin beta 1): Malignant glioma, tumorigenesis(-);cancer progression(-);apoptosis process(+); PMID 30661904
- miR-92a: Non-small cell lung cancer, sponge, cell proliferation(+);cell invasion(+);cell migration(+);apoptosis process(-); PMID 32626930
